Organism: Homo sapiens
Source: TransmiR v3, literature

Repressed microRNAs (17):
- hsa-mir-301b: HEK-293T, EMSA, ChIP, Luciferase reporter assay; PMID 31384392
- hsa-mir-429: PMID 25279705
- hsa-mir-200a: PMID 25279705
- hsa-mir-310b: HEK-293T, EMSA, ChIP, Luciferase reporter assay; PMID 31384392
- hsa-mir-326: MG63;143B, ChIP; PMID 32743904
- hsa-mir-34a: feedback loop; PMID 26035691
- hsa-mir-424: PMID 23724129
- hsa-mir-200b: PMID 24830600, 25279705
- hsa-mir-195: HepG2, ChIP; PMID 29465312
- hsa-mir-124: PMID 26620774
- hsa-mir-146a: SKBr-3, ChIP; PMID 31111958, 26224317
- hsa-mir-204: UM-SCC1, ChIP; PMID 31938073
- hsa-mir-503: PMID 23724129
- hsa-mir-130b: HEK-293T, EMSA, ChIP, Luciferase reporter assay; PMID 31384392
- hsa-mir-33a: WM451;A375, ChIP; PMID 33664256
- hsa-mir-124-1: CD4+ T cell, ChIP; PMID 33550188
- hsa-mir-130a: HEK-293T, EMSA, ChIP, Luciferase reporter assay; PMID 31384392

Regulated microRNAs, direction not stated (1):
- hsa-mir-22: MCF-7, ChIP, Luciferase reporter assay; PMID 33582945

Transcription factor: HDAC1 (histone deacetylase 1)
